Organism: Homo sapiens
Source: Enrichr library Tabula Sapiens
Set type: marker genes of a cell type
Resource: https://tabula-sapiens-portal.ds.czbiohub.org/

Genes (100):
B2M, BTG1, CD74, CXCR4, EEF1A1, EEF1B2, EIF1, EMP3, EZR, FAU, FTH1, FTL, H3-3B, HLA-A, HLA-B, HLA-DRA, JUND, MT-ATP6, MT-CO1, MT-CO2, MT-CO3, MT-CYB, MT-ND1, MT-ND2, MT-ND3,
MT-ND4, NACA, PTMA, RACK1, RPL10A, RPL11, RPL12, RPL13A, RPL14, RPL15, RPL18, RPL18A, RPL19, RPL21, RPL22, RPL23A, RPL26, RPL27, RPL27A, RPL28, RPL29, RPL3, RPL30, RPL31, RPL32,
RPL34, RPL35, RPL35A, RPL36, RPL37, RPL37A, RPL38, RPL39, RPL41, RPL5, RPL6, RPL7, RPL7A, RPL8, RPL9, RPLP0, RPLP1, RPLP2, RPS10, RPS11, RPS13, RPS14, RPS15, RPS15A, RPS16,
RPS18, RPS19, RPS2, RPS20, RPS21, RPS23, RPS24, RPS25, RPS27, RPS27A, RPS28, RPS29, RPS3, RPS3A, RPS4X, RPS5, RPS6, RPS7, RPS8, RPS9, RPSA, TMSB4X, TPT1, TSC22D3, UBA52

Gene set: Small Intestine-b Cell
